Organism: Homo sapiens
Source: Biocyc, Enrichment Map gene sets

Genes (5):
- PHYH (phytanoyl-CoA 2-hydroxylase)
- HACL1 (2-hydroxyacyl-CoA lyase 1)
- ACSM1 (acyl-CoA synthetase medium chain family member 1)
- ALDH3A2 (aldehyde dehydrogenase 3 family member A2)
- SLC27A2 (solute carrier family 27 member 2)

Pathway: fatty acid α-oxidation
Identifier: PWY66-387
